Organism: Saccharomyces cerevisiae S288C
Source: Alliance of Genome Resources disease annotations
Evidence codes: IEA electronic annotation; ISS sequence or structural similarity

Associated genes (2):
- HRP1 (Hrp1p): implicated, ISS based on HNRNPA1 (Hsa) PMID:37509182
- NOP13 (Nop13p): implicated via orthology, IEA based on HNRNPA1 (Hsa)

Disease: amyotrophic lateral sclerosis type 20
An amyotrophic lateral sclerosis with juvenile onset that has material basis in mutation in the HNRNPA1 gene on chromosome 12.
Identifier: DOID:0060211
Synonyms: ALS20; amyotrophic lateral sclerosis 20
Parent terms: is a amyotrophic lateral sclerosis
